Gene set: RNA polymerase III activity (GO:0001056)
Species: Caenorhabditis elegans
Database: WormEnrichr library Coexpression Predicted GO Molecular Function 2018
Set type: genes predicted for the term from their co-expression with genes already linked to it

Genes (97):
rpb-8, hmg-5, pmlr-1, baf-1, snr-3, rsp-4, orc-2, lsm-1, psf-2, W09C3.4, popl-4, rnp-4, F10E9.4, mog-2, sut-6, rfc-3, F26D11.1, rpb-10, C08B6.8, lsm-4, vps-29, emg-1, psf-1, htz-1, spt-4,
ska-1, rpb-5, rbm-22, ned-8, taf-13, rsp-6, K08E4.2, bub-3, rpa-2, ssup-72, crn-1, C07H6.2, pot-1, ZK795.3, tipn-1, cks-1, T07F10.3, lsm-5, rbx-1, dpy-30, rpb-11, cyn-12, mdt-20, ari-1.2, rnp-2,
frg-1, asg-1, F56F11.4, cpf-2, rpb-12, cfim-1, chk-1, rpb-4, cyn-10, T13F2.2, ccnk-1, M106.7, ubc-16, arx-7, ran-1, tsen-2, Y48A6B.3, apc-11, mdt-18, gut-2, rpb-6, ubc-9, rpb-3, snrp-3, rpb-9,
rpb-7, B0336.13, evl-18, Y39B6A.3, lsm-3, dhfr-1, rsp-2, dscc-1, dlc-1, cyn-11, csn-5, cdl-1, rnp-3, C04F5.8, elof-1, ubc-18, lin-54, snu-13, brc-1, snr-1, cwc-15, snr-5
